GO term: guanosine catabolic process
Species: Rattus norvegicus
Database: Gene Ontology annotations
Description: The chemical reactions and pathways resulting in the breakdown of guanine, guanine riboside, a nucleoside with a wide species distribution.
Identifier: GO:0046115
Synonyms: guanosine breakdown; guanosine catabolism; guanosine degradation
Parent terms: is a guanosine metabolic process; is a guanosine-containing compound catabolic process
Aspect: biological process
Evidence codes: IBA biological aspect of ancestor

Genes annotated directly (1):
- Pnp (purine nucleoside phosphorylase): involved in, IBA
